alveolar lamellar body membrane
Sus scrofa, Gene Ontology annotations

The lipid bilayer surrounding an alveolar lamellar body, a specialized secretory organelle found in type II pneumocytes and involved in the synthesis, secretion, and reutilization of pulmonary surfactant.

Identifier: GO:0097233
Parent terms: is a lamellar body membrane; part of alveolar lamellar body
Aspect: cellular component
Evidence codes: IEA electronic annotation

Genes annotated directly (2):
- ABCA3 (ATP binding cassette subfamily A member 3): located in, IEA
- TMEM63B (transmembrane protein 63B): located in, IEA
